GO Biological Process 2018
Organism: Danio rerio
Source: FishEnrichr
Each entry lists genes annotated to a Gene Ontology biological process.

sf3b3, gpkow (sf3b5)
il1b, syk, cxcr2, fpr1, myd88 (neutrophil activation (GO:0042119))
hmx4, kdm1a, lef1, apc, rcor1, tle3a (regulation of retinoic acid biosynthetic process (GO:1900052))
tmed3, sec16b, hace1, clasp2, arl1 (tmed4)
sdc4, gna13a, gna12a, gna13b, arhgef11, rhoab (stress fiber assembly (GO:0043149))
acvrl1, gclc, uts2b, uts2a, nos1, notch3 (regulation of blood vessel size (GO:0050880))
neu1, st6galnac3, neu4, neu3, st6galnac6 (ganglioside metabolic process (GO:0001573))
klf8, atxn7, atg4da, agtpbp1, lhx1a, wdr73 (cerebellar Purkinje cell differentiation (GO:0021702))
rnasel1, il22, rnasel2, rnasel3, rnasel4, cd59a, ifng1r, hamp (defense response to Gram-negative bacterium (GO:0050829))
cahz, ca2, slc9a2, slc31a1, trpv6 (hypotonic salinity response (GO:0042539))
tcf7l2, lft1, tbxta, spaw, acvr1l, pitx2, dand5 (determination of left/right asymmetry in diencephalon (GO:0035462))
smo, neurod4, shha, nkd1, wnt11, vangl2 (neural plate morphogenesis (GO:0001839))
slc25a37, slc40a1, scara5, slc25a28, tfa (iron ion transport (GO:0006826))
sec13, sec23a, sec23b, sec31b, sec31a (cargo loading into COPII-coated vesicle (GO:0090110))
cebp1, myb, spi1b, irf8, runx1 (regulation of neutrophil differentiation (GO:0045658))
nle1, eif6 (wdr12)
otx2b, glra1, ache, ptger2b, ptger2a, entpd1, entpd2a, entpd2b (cellular response to alcohol (GO:0097306))
sema4gb, sema3aa, sema3ab (mxtx1)
si:ch211-193c2, prkcg, si:ch73-111k22, plekhj1, pheta2 (receptor recycling (GO:0001881))
gna13b, pou5f3, dsc2l (mxtx2)
nipbla, nipblb, apobec2a, apobec2b, sirt2 (positive regulation of DNA binding (GO:0043388))
rnf2, bmi1a, bmi1b, pcgf1, pcgf6, pcgf5b, pcgf5a (histone H2A-K119 monoubiquitination (GO:0036353))
fras1, col14a1a, col4a6, pxdn, mibp2, lamb2, col4a5, hmcn1 (basement membrane organization (GO:0071711))
sesn2, sesn3, si:zfos-80g12, rnf152, samtor, sesn1, si:ch211-125a15 (negative regulation of TORC1 signaling (GO:1904262))
adipor1b, rpgrb, sox11a, sox11b, rpgrip1, tbx2b, nek2 (retinal rod cell development (GO:0046548))
zap70, syk, nrp1a, mt2, cdc42 (positive regulation of cell migration involved in sprouting angiogenesis (GO:0090050))
smpd5, ugcg, b4galt6, neu4, neu3, st3gal5 (glycosphingolipid metabolic process (GO:0006687))
tdrd7a, tdrd7b, hsf4, dlx4b, dlx3b, psmd6, pitx3 (lens fiber cell differentiation (GO:0070306))
foxa3, dharma, cdh2, foxh1, noto, foxa2, foxa1 (axial mesoderm morphogenesis (GO:0048319))
atp6v1f, atp6ap1b, rnf207b, cfap20, atr (regulation of heart looping (GO:1901207))
LOC103908663, dvl3a (zic5)
nipbla, rad21a, nipblb, ddx11, nucleolin, kdm2bb, taf1b, chd7 (rRNA transcription (GO:0009303))
pdzd7b, pacsin1b, cdh2, whrnb, foxj1b, cobl, whrna, pdzd7a (auditory receptor cell stereocilium organization (GO:0060088))
clcf1, cntf, cntfr, m17, tncb, il6st (positive regulation of axon regeneration (GO:0048680))
pdcd2l, angptl4, perp, cdh13, tp53 (apoptotic process involved in blood vessel morphogenesis (GO:1902262))
apc, cebpb, unga, dnmt1, pou5f3, hells (regulation of DNA methylation (GO:0044030))
usp16, atp5if1b, atp5if1a, tdo2a, uox, tp53, tdo2b (protein homotetramerization (GO:0051289))
nudt21, cpsf6, fip1l1b, cpsf4, cpsf3, cstf2, tut1, fip1l1a (pre-mRNA cleavage required for polyadenylation (GO:0098789))
apela, aplnrb, smo, myo6a, vegfaa, aplnra, apln, ecscr (angioblast cell migration from lateral mesoderm to midline (GO:0035479))
pink1, epob, epoa, smim1, slc40a1, tal1, kmt2a (nucleate erythrocyte development (GO:0048823))
